Compound: PD232422
Species: Homo sapiens
Database: Probes & Drugs

Targets (4):
- CYP1A2 (cytochrome P450 family 1 subfamily A member 2): biochemical pActivity 5.3
- CYP2D6 (cytochrome P450 family 2 subfamily D member 6 (gene/pseudogene)): biochemical pActivity 4.85
- GAA (alpha glucosidase): biochemical pActivity 4.95
- MAPT (microtubule associated protein tau): biochemical pActivity 4.45
